Gene set: GOBP_SKELETAL_MUSCLE_CELL_DIFFERENTIATION
Species: Homo sapiens
Database: MSigDB 2026.2.Hs, GO biological process
Description: skeletal muscle cell differentiation
Exact source: GO:0035914

Members (33):
- AKIRIN1 (akirin 1)
- BMAL1 (basic helix-loop-helix ARNT like 1)
- CYP26B1 (cytochrome P450 family 26 subfamily B member 1)
- DDX17 (DEAD-box helicase 17)
- DDX5 (DEAD-box helicase 5)
- EEF2 (eukaryotic translation elongation factor 2)
- EGR2 (early growth response 2)
- EPHB1 (EPH receptor B1)
- GPC1 (glypican 1)
- KAT8 (lysine acetyltransferase 8)
- KLHL40 (kelch like family member 40)
- KLHL41 (kelch like family member 41)
- LEMD2 (LEM domain nuclear envelope protein 2)
- MCUB (mitochondrial calcium uniporter dominant negative subunit beta)
- MEF2C (myocyte enhancer factor 2C)
- MEGF10 (multiple EGF like domains 10)
- MIR1-1 (microRNA 1-1)
- MSTN (myostatin)
- MYF5 (myogenic factor 5)
- MYF6 (myogenic factor 6)
- MYLK2 (myosin light chain kinase 2)
- MYOCD (myocardin)
- MYOD1 (myogenic differentiation 1)
- MYOG (myogenin)
- NR1D2 (nuclear receptor subfamily 1 group D member 2)
- PAX7 (paired box 7)
- RBM24 (RNA binding motif protein 24)
- S100B (S100 calcium binding protein B)
- SIRT2 (sirtuin 2)
- SIX1 (SIX homeobox 1)
- SIX4 (SIX homeobox 4)
- TBX1 (T-box transcription factor 1)
- UQCC2 (ubiquinol-cytochrome c reductase complex assembly factor 2)
